Organism: Homo sapiens
Source: Human Reference Atlas ASCT+B tables
Organ: bone marrow

Gene markers (5):
AZU1, ELANE, CTSG, MPO, PRTN3

Protein markers (10):
CD11b+, CD13+, CD15+, CD16hi, CD35+, CD43+, CD49d-, CD64-, CD66b+, CD87+

Cell type: promyelocyte, bone marrow
Located in: Bone marrow
